Organism: Schizosaccharomyces pombe
Source: PomBase single-locus phenotype annotations

Genes whose perturbation gives this phenotype (1):
- sty1 (mitogen-activated protein kinase Sty1): sty1delta (deletion, cell growth assay) PMID:20655879

Phenotype: resistance to rotenone
An increased chemical resistance phenotype observed in the vegetative growth phase of the life cycle in which cells grow in the presence of a higher concentration of rotenone than normal.
Identifier: FYPO:0003895
Synonyms: resistance to rotenone during vegetative growth; resistant to rotenone
Parent terms: is a increased resistance to chemical during vegetative growth
